Organism: Homo sapiens
Source: Enrichr library BioPlex 2017
Set type: proteins that physically interact with the named protein or belong to its complex
Resource: http://bioplex.hms.harvard.edu/

Genes (60):
- ALAS1 (5'-aminolevulinate synthase 1)
- ARMC8 (armadillo repeat containing 8)
- BCAT2 (branched chain amino acid transaminase 2)
- DNAJC30 (DnaJ heat shock protein family (Hsp40) member C30)
- DTX3 (deltex E3 ubiquitin ligase 3)
- ECHDC2 (enoyl-CoA hydratase domain containing 2)
- FAHD1 (FAH domain containing oxaloacetate decarboxylase 1)
- FGL1 (fibrinogen like 1)
- GALNT6 (polypeptide N-acetylgalactosaminyltransferase 6)
- GCAT (glycine C-acetyltransferase)
- GDPD5 (glycerophosphodiester phosphodiesterase domain containing 5)
- GID4 (GID complex subunit 4 homolog)
- GID8 (GID complex subunit 8 homolog)
- ILKAP (ILK associated serine/threonine phosphatase)
- LIG3 (DNA ligase 3)
- METTL2A (methyltransferase 2A, tRNA N3-cytidine)
- MRM3 (mitochondrial rRNA methyltransferase 3)
- MT-ND1 (mitochondrially encoded NADH dehydrogenase 1)
- MT-ND2 (mitochondrially encoded NADH dehydrogenase 2)
- MT-ND4 (mitochondrially encoded NADH dehydrogenase 4)
- MT-ND5 (mitochondrially encoded NADH dehydrogenase 5)
- NDUFA1 (NADH:ubiquinone oxidoreductase subunit A1)
- NDUFA12 (NADH:ubiquinone oxidoreductase subunit A12)
- NDUFA13 (NADH:ubiquinone oxidoreductase subunit A13)
- NDUFA2 (NADH:ubiquinone oxidoreductase subunit A2)
- NDUFA3 (NADH:ubiquinone oxidoreductase subunit A3)
- NDUFA6 (NADH:ubiquinone oxidoreductase subunit A6)
- NDUFA7 (NADH:ubiquinone oxidoreductase subunit A7)
- NDUFA8 (NADH:ubiquinone oxidoreductase subunit A8)
- NDUFA9 (NADH:ubiquinone oxidoreductase subunit A9)
- NDUFAB1 (NADH:ubiquinone oxidoreductase subunit AB1)
- NDUFB1 (NADH:ubiquinone oxidoreductase subunit B1)
- NDUFB10 (NADH:ubiquinone oxidoreductase subunit B10)
- NDUFB11 (NADH:ubiquinone oxidoreductase subunit B11)
- NDUFB3 (NADH:ubiquinone oxidoreductase subunit B3)
- NDUFB4 (NADH:ubiquinone oxidoreductase subunit B4)
- NDUFB5 (NADH:ubiquinone oxidoreductase subunit B5)
- NDUFB6 (NADH:ubiquinone oxidoreductase subunit B6)
- NDUFB7 (NADH:ubiquinone oxidoreductase subunit B7)
- NDUFB8 (NADH:ubiquinone oxidoreductase subunit B8)
- NDUFB9 (NADH:ubiquinone oxidoreductase subunit B9)
- NDUFC2 (NADH:ubiquinone oxidoreductase subunit C2)
- NDUFS1 (NADH:ubiquinone oxidoreductase core subunit S1)
- NDUFS2 (NADH:ubiquinone oxidoreductase core subunit S2)
- NDUFS3 (NADH:ubiquinone oxidoreductase core subunit S3)
- NDUFS4 (NADH:ubiquinone oxidoreductase subunit S4)
- NDUFS5 (NADH:ubiquinone oxidoreductase subunit S5)
- NDUFS7 (NADH:ubiquinone oxidoreductase core subunit S7)
- NDUFS8 (NADH:ubiquinone oxidoreductase core subunit S8)
- NDUFV1 (NADH:ubiquinone oxidoreductase core subunit V1)
- NDUFV2 (NADH:ubiquinone oxidoreductase core subunit V2)
- NDUFV3 (NADH:ubiquinone oxidoreductase subunit V3)
- PCK2 (phosphoenolpyruvate carboxykinase 2, mitochondrial)
- RANBP10 (RAN binding protein 10)
- RASL10B (RAS like family 10 member B)
- RMND5A (required for meiotic nuclear division 5 homolog A)
- TACR1 (tachykinin receptor 1)
- TRMT1 (tRNA methyltransferase 1)
- VAPB (VAMP associated protein B and C)
- ZMYND19 (zinc finger MYND-type containing 19)

Gene set: NDUFS6
